Organism: Mus musculus
Source: miEAA, miRTarBase mature

microRNAs (17):
mmu-miR-1187, mmu-miR-1198-5p, mmu-miR-15a-5p, mmu-miR-297a-5p, mmu-miR-297b-5p, mmu-miR-297c-5p, mmu-miR-300-3p, mmu-miR-466a-5p, mmu-miR-466d-5p, mmu-miR-466e-5p, mmu-miR-466i-5p, mmu-miR-466k, mmu-miR-466l-5p, mmu-miR-466p-5p, mmu-miR-511-3p, mmu-miR-675-3p, mmu-miR-9-5p

microRNA set: Rab9b
